Organism: Homo sapiens
Source: Harmonizome dataset GeneRIF Biological Term Annotations
Set type: biological term
Association: gene-biological term associations from literature-supported statements describing functions of genes
Measurement: association by literature curation

Genes (25):
F3 SLC2A4 APP CTNNB1 ABCC1 MMP9 SLC2A1 UGT1A1 CXCL8 MPO PRKCA ABCC5 CYP1A1 SLC5A1 NR1I3 HMOX1 PARP1 ABCC4 NFKB1 CYP1B1 AHR NQO1 CYP1A2 TNF NR1I2

Gene list: flavonoids
Any organic molecular entity whose stucture is based on derivatives of a phenyl-substituted 1-phenylpropane possessing a C15 or C16 skeleton, or such a structure which is condensed with a C6-C3 lignan precursors. The term is a 'superclass' comprising all members of the classes of flavonoid, isoflavonoid, neoflavonoid, chalcones, dihydrochalcones, aurones, pterocarpan, coumestans, rotenoid, flavonolignan, homoflavonoid and flavonoid oligomers. Originally restricted to natural products, the term is also applied to synthetic compounds related to them. (Chemical Entities of Biological Interest Ontology, CHEBI_72544)
